axonemal central pair
Bos taurus, Gene Ontology annotations

Part of the axoneme consisting of the inner two microtubule doublets of the 9+2 axoneme occurring in most motile cilia.

Identifier: GO:0097540
Synonyms: axonemal microtubule central pair; axoneme central pair; axoneme microtubule central pair
Parent terms: is a cellular anatomical structure; part of axonemal central apparatus
Aspect: cellular component
Evidence codes: IEA electronic annotation

Genes annotated directly (1):
- CCDC13 (coiled-coil domain containing 13): is active in, IEA
